Gene set: spinal cord motor neuron differentiation (GO:0021522)
Species: Danio rerio
Database: FishEnrichr library GO Biological Process 2018
Set type: genes annotated to a Gene Ontology biological process

Genes (29):
isl1a, surf1, mnx2b, insm1a, met, drd4a, olig2, tbx6, clp1, shha, mnx1, mib1, dld, zc4h2, notch1a, mnx2a, gli2a, sfpq, smo, ved, th, cox5aa, htr1ab, jag2b, igf1ra,
cox5ab, igf1rb, nkx6, otpa
